# MEIS2 (Meis homeobox 2) (part 3 of 3)

Organism: Homo sapiens
Source: UniBind robust binding sites
Method: ChIP-seq peaks with a well-placed motif match, within 1000 bases of a transcription start site; from most of the collection's experiments

Genes with a site, most supported first, continued:
NAA80, HYAL1, RASSF1, RASSF1-AS1, CISH, MAPKAPK3, IQCF5, ABHD14B, ACY1, DUSP7, PHF7, BAP1, NISCH, GNL3, PBRM1, RFT1, AC097015.1, DCP1A, SELENOK, ENSG00000289063, ARHGEF3, DENND6A, DENND6A-DT, DNASE1L3, AC098479.1,
PXK, PDHB, KCTD6, AC116036.2, THOC7, ATXN7, AC012557.1, SLC25A26, TMF1, ARL6IP5, FRMD4B, RN7SL418P, FOXP1, ENSG00000270562, EIF4E3, UBE2Q2P9, CCDC137P1, AC134508.2, ENSG00000163602, SHQ1, CGGBP1, ZNF654, LOC128031834, C3orf38, EPHA3,
NSUN3, DHFR2, RIOX2, GABRR3, CPOX, ADGRG7, TFG, SENP7, TRMT10C, RPL24, ENSG00000244119, CEP97, NXPE3, NFKBIZ, RDUR, ENSG00000241754, CBLB, ENSG00000288848, ENSG00000242759, BBX, MYH15, CIP2A, DZIP3, SLC35A5, ATG3,
CCDC80, ENSG00000242770, CD200R1L, CD200R1, SPICE1, ENSG00000285943, ATP6V1A, AC108693.2, AC026341.1, AC092468.1, ENSG00000243276, IGSF11-AS1, UPK1B, CD80, COX17, GSK3B-DT, LRRC58, BTNL12P, NDUFB4, GOLGB1, ENSG00000288868, FAM162A, MIX23, WDR5B, ENSG00000242531,
WDR5B-DT, SEMA5B, SEC22A, HACD2, ENSG00000239523, KALRN, SNX4, KLF15, PLXNA1, TPRA1, SEC61A1, DNAJB8, GATA2, ENSG00000244300, AC080005.1, RPN1, ENSG00000242992, AC108673.3, TMCC1, ENSG00000249253, PIK3R4, AC097105.1, GSTO3P, ATP2C1, UBA5,
TMEM108, BFSP2-AS1, CDV3, TOPBP1, ENSG00000291042, RAB6B, C3orf36, ANAPC13, NCK1, NCK1-DT, ENSG00000214283, CEP70, ENSG00000174715, PIK3CB, LOC124909439, COPB2, COPB2-DT, ENSG00000249540, ZBTB38, TPT1P3, TFDP2, ATR, U2SURP, U2SURP-AS1, SLC9A9,
HLTF, HLTF-AS1, HPS3, SERP1, EIF2A, P2RY14, ENSG00000242119, MBNL1, MBNL1-AS1, P2RY1, DHX36, LOC124906350, SLC33A1, ENSG00000284952, LOC105374174, GMPS, SSR3, TIPARP, LEKR1, CCNL1, MLF1, MLF1-DT, GFM1, AC080013.3, MFSD1,
AC080013.5, NMD3, PDCD10, SERPINI1, GOLIM4, AC069243.1, MECOM, MYNN, LRRC31, ENSG00000244039, SEC62, FHL1P1, ENSG00000289233, AC026316.2, RPL22L1, RNU6-348P, ENSG00000287899, FNDC3B, NAP1L5P1, NCEH1, AC108667.2, LINC00501, AC007953.1, KCNMB3, ZNF639,
MFN1, GNB4, RPL29P34, USP13, PEX5L, PEX5L-AS2, DNAJC19, SOX2-OT, AC084211.1, AC092953.2, MCCC1, B3GNT5, MCF2L2, KLHL6, AP2M1, CAMK2N2, EIF4G1, LOC107986163, AC107294.1, AC107294.3, ENSG00000288576, LIPH, SENP2, NMRAL2P, EIF4A2,
RPL39L, ENSG00000228952, BCL6, AC068295.1, HES1, ENSG00000289385, ENSG00000225742, ATP13A3, ENSG00000233058, TMEM44, ENSG00000229334, LSG1, XXYLT1-AS2, RN7SL36P, SDHAP2, TNK2, ENSG00000224614, TFRC, PCYT1A, DYNLT2B, TM4SF19-AS1, ENSG00000272741, RN7SL434P, NAA50P2, ENSG00000225770,
PIGX, CEP19, PIGZ, DLG1, RUBCN, ZNF718, ZNF876P, ZNF721, ABCA11P, ATP5ME, MYL5, SLC49A3, PCGF3, AC139887.1, TMEM175, GAK, FGFRL1, CTBP1, CTBP1-DT, UVSSA, AC147067.1, POLN, HAUS3, ENSG00000290263, MXD4,
ZFYVE28, CFAP99, AL645924.1, FAM193A, HTT, HTT-AS, MSANTD1, EVC2, MRFAP1, TBC1D14, ENSG00000245468, ABLIM2, ENSG00000290015, ACOX3, TRMT44, LOC100129344, RAF1P1, LOC100422637, NKX3-2, BOD1L1, MIR5091, LINC00504, ZBED11, ENSG00000288606, QDPR,
MED28, MED28-DT, LCORL, PI4K2B, RBPJ, LOC124900179, ENSG00000248227, LINC01258, TMEM156, WDR19, ENSG00000249207, KLB, LIAS, RPL9, RHOH, AC095057.2, LINC02265, RBM47, TMEM33, ENSG00000249771, GUF1, CORIN-AS1, NFXL1, OCIAD1, SCFD2,
SRD5A3-AS1, RN7SKP30, CLOCK, ENSG00000272969, NMU, EXOC1, EXOC1-AS1, CEP135, AASDH, ENSG00000269921, AC069307.1, POLR2B, NOA1, CENPC, TMPRSS11F, ENAM-AS1, RUFY3, COX18, ANKRD17, RASSF6, UMLILO, INKILN, CXCL8, PPBPP1, RN7SL218P,
CXCL3, PPBPP2, MTHFD2L, AC093677.2, ODAPH, G3BP2, SDAD1, CNOT6L, HIGD1AP13, AC112253.1, ENSG00000239793, GK2, ANTXR2, ENSG00000284516, HNRNPD, ENSG00000272677, HNRNPDL, ENOPH1, SEC31A, THAP9, THAP9-AS1, LIN54, WDFY3, WDFY3-AS2, AFF1,
ENSG00000249262, ENSG00000249973, ABCG2, PPM1K, PPM1K-DT, HERC3, FAM13A, PDLIM5, ENSG00000214559, EIF4E, AC019131.1, RNU7-149P, METAP1, MTTP, TRMT10A, LAMTOR3, H2AZ1, ENSG00000245322, SLC39A8, NFKB1, AF213884.3, SLC9B2, CXXC4-AS1, GSTCD, AIMP1,
GIMD1, CYP2U1, CYP2U1-AS1, HADH, CASP6, EGF, ENSG00000243280, ANK2, SNHG8, SNORA24, METTL14, METTL14-DT, SEC24D, USP53, ENSG00000178636, ARLN, CCNA2, BBS7, BBS7-DT, AC053545.1, BBS12, ENSG00000224786, LOC124900774, SPRY1, ANKRD50,
ENSG00000223620, LOC105377411, MFSD8, ABHD18, LARP1B, PGRMC2, LINC02615, LOC101927259, AC078850.2, JADE1, SCLT1, C4orf33, ENSG00000248958, SLC7A11, NOCT, ELF2, ENSG00000288785, RNU6-1214P, ENSG00000145391, AC112236.2, ENSG00000201533, ENSG00000290022, SCOC, ENSG00000196951, CLGN,
NOAZFP, MIR3139, SMARCA5, RN7SKP235, MIR7849, ENSG00000288998, NR3C2, LRBA, FBXW7, ARFIP1, TIGD4, GASK1B, RAPGEF2, CBR4, ENSG00000251445, CLCN3, HPF1, HMGB2, ENSG00000288728, SAP30, SAP30-DT, RPL5P11, LOC105377543, FBXO8, CEP44,
MIR4276, HPGD, ENSG00000251584, SPCS3, SPCS3-AS1, ENSG00000289149, DCTD, LOC112268472, ENSG00000250636, WWC2-AS1, CDKN2AIP, CASP3, PRIMPOL, AC084871.1, MIR3945HG, SNX25, LTO1P1, ENSG00000249539, LOC124900931, CLPTM1L, ENSG00000249116, LINC02236, MIR4458, AC027335.1, ENSG00000271980,
MARCHF6-DT, MARCHF6, ROPN1L, ENSG00000250600, LINC02212, LINC02218, ENSG00000249927, LINC02241, AC008825.1, ENSG00000259786, ENSG00000270495, C5orf22, DROSHA, PDZD2, SUB1, RAI14, SKP2, LMBRD2, EGFLAM-AS4, FYB1, CARD6, FBXO4, CCDC152, AC008875.3, ANXA2R,
ENSG00000249888, TUBAP14, HMGCS1, TMEM267, AC114956.3, NNT, ENSG00000248092, ENSG00000249069, CDC20B, SLC38A9, IL6ST, IL6ST-DT, KIF2A, IPO11, CENPK, PPWD1, AC010359.3, SREK1, AC025442.1, MAST4, ENSG00000229666, PIK3R1, ENSG00000248884, AC093523.1, SLC30A5,
CENPH, ENSG00000280187, CDK7, CCDC125, MCCC2, MAP1B, ENSG00000285804, MRPS27, PTCD2, ZNF366, AC008972.1, BTF3, ENSG00000272525, ENSG00000288883, HEXB, CERT1, POLK, POC5, IQGAP2, IQGAP2-AS1, AGGF1, ENSG00000285000, ENSG00000213755, HOMER1, ENSG00000248569,
ZFYVE16, ENSG00000289317, AC008434.1, MSH3, DHFR, SSBP2, AC026726.1, ENSG00000248192, XRCC4, TMEM167A, RN7SKP34, MEF2C, MEF2C-AS1, AC099554.1, CETN3, CETN3-AS1, POLR3G, MBLAC2, AC123595.1, AC123595.2, LUCAT1, ARRDC3-AS1, ARB2A, ARB2A-DT, RFESD,
RHOBTB3, ENSG00000250362, FABP5P5, CAST, AC020900.1, ERAP1, LNPEP, RGMB, CHD1, LOC100289230, RPS9P3, PAM, GIN1, PPIP5K2, MACIR, PDZPH1P, NUDT12, FBXL17, ENSG00000286503, LOC285638, PJA2, MAN2A1, ENSG00000271849, TMEM232, SLC25A46,
CAMK4, STARD4-AS1, APC, SRP19, PGGT1B, AC008494.3, SRFBP1, AC113398.2, AC109464.2, ENSG00000248752, MARCHF3, AC011416.3, ENSG00000250603, LYRM7, RAPGEF6, FNIP1, ENSG00000273217, ENSG00000279584, ENSG00000224431, SLC22A4, SLC22A5, MIR3936HG, ENSG00000197536, ENSG00000283782, GDF9,
UQCRQ, LEAP2, ZCCHC10, ENSG00000287054, ENSG00000288758, CDKL3, UBE2B, ENSG00000273345, AC005355.1, SAR1B, SEC24A, RNU6-757P, IL9, VTRNA2-1, Vault-3, MYOT, CDC23, ENSG00000232174, SIL1, ENSG00000280987, SNHG4, MATR3, PAIP2, UBE2D2, HBEGF,
EIF4EBP3, TMCO6, IK, NDUFA2, MIR3655, WDR55, VTRNA1-1, ENSG00000292256, VTRNA1-3, ENSG00000288892, TAF7, ENSG00000288095, RNF14, NR3C1, RN7SL87P, MARCOL, FBXO38, ENSG00000247199, CSNK1A1, CAMK2A, RPS14, DCTN4, GM2A, SLC36A1, ATOX1,
MFAP3, FAM114A2, MIR1303, LARP1, MRPL22, HAVCR2, MED7, LSM11, RNF145, TTC1, PWWP2A, LOC102546299, LINC01366, ENSG00000288615, LOC100128059, NPM1, MIR3912, LOC105377727, ENSG00000253445, LOC101928093, DUSP1, LOC105377730, ENSG00000290019, ENSG00000288737, AC110011.1,
ENSG00000254328, CREBRF, BNIP1, ENSG00000253172, RNA5SP200, STC2, CPEB4, LINC01411, SFXN1, CEP192P1, AC139493.2, CLTB, ENSG00000280139, FAF2, SNCB, EIF4E1B, PRR7, ENSG00000279821, DOK3, CLK4, AC136628.1, CANX, MAML1, CNOT6, BTNL8,
LINC01962, ENSG00000250222, ENSG00000250900, TRIM41, MIR4638, SNORD96A, GMDS, GMDS-DT, MYLK4, SERPINB1, MIR4645, NQO2, NQO2-AS1, ENSG00000271361, ENSG00000288612, TUBB2A, TUBB2B, ENSG00000288840, PSMG4, TGILR, PRP4K, AL138831.1, ECI2, ECI2-DT, AL136309.4,
ENSG00000279368, LOC105374901, ENSG00000287497, ENSG00000288860, AL158817.1, ENSG00000203498, AL139095.5, SSR1, RIOK1, CAGE1, SNRNP48, BLOC1S5, BLOC1S5-TXNDC5, LOC105374910, GCNT2, PAK1IP1, C6orf52, SYCP2L, SMIM13, ERVFRD-1, PAGE4P1, NEDD9, TMEM170B, LOC101928253, PHACTR1,
LOC100130357, AL008729.2, ENSG00000145979, ENSG00000289257, GFOD1, ENSG00000237786, ENSG00000234261, JARID2, ENSG00000271888, JARID2-AS1, 5S_rRNA, ENSG00000287626, ENSG00000217078, FAM8A1, ENSG00000286885, TPMT, KDM1B, DEK, ENSG00000218976, ENSG00000287483, E2F3, ENSG00000289981, CDKAL1, AL512380.1, LOC105374971,
MRS2, TDP2, ACOT13, ARMH2, RIPOR2, AL133268.3, SLC17A1, LINC02980, U91328.3, H4C1, H4C3, H2BC4, ENSG00000291336, H4C4, ENSG00000216331, H3C4, H2AC7, H2BC7, ENSG00000282988, H4C5, H2AC9P, H1-3, H4C8, ENSG00000289447, LOC101928743,
ENSG00000290055, BTN1A1P1, HMGN4, LOC105374988, ABT1, H2BC11, H2BC12, CDCA7P1, AL021918.3, LINC01012, H3C11, OR2B6, OR2W4P, AL358933.1, ZSCAN16-AS1, ZSCAN9, ZSCAN31, ENSG00000290051, ZSCAN23, PPP1R11, RPP21, PRR3, GNL1, MRPS18B, PPP1R10,
C6orf136, MDC1, TUBB, IER3, HCG27, AL662844.4, LST1, APOM, BAG6, CSNK2B, GPANK1, ABHD16A, CLIC1, MSH5, MSH5-SAPCD1, VARS1, LSM2, SNORD48, SNHG32, NEU1, PPT2, PPT2-EGFL8, LOC100507547, ENSG00000285085, RNF5,
AGPAT1, GPSM3, TAP2, ENSG00000250264, BRD2, AL645941.3, RPL32P1, HLA-DPA1, SLC39A7, RXRB, HSD17B8, ENSG00000223457, TAPBP, KIFC1, LINC00336, LEMD2, ENSG00000287089, ENSG00000233183, KRT18P9, HMGA1, ENSG00000288879, SMIM29, SMIM29-AS1, RPL7P25, ILRUN-AS1,
ATP6V1FP1, ZNF76, DEF6, MIR7111, LOC124900228, AL033519.5, FKBP5, MAPK14, ETV7, ENSG00000224666, MIR3925, C6orf89, FGD2, TBC1D22B, TMEM217, TMEM217B, CCDC167, BTBD9, KCNK16, TUBBP9, TDRG1, LINC00951, ENSG00000237947, ENSG00000274256, LINC01276,
AL365205.4, PRICKLE4, CCND3, CIMIP3, GUCA1ANB-GUCA1A, GUCA1A, TBCC, KLHDC3, MEA1, RN7SL403P, SRF, ENSG00000220614, DLK2, POLR1C, LRRC73, XPO5, POLH, GTPBP2, MRPS18A, VEGFA, AL136131.3, LINC03040, ENSG00000231881, AL109615.4, TMEM63B,
MRPL14, SLC29A1, HSP90AB1, SPATS1, RPL36P10, ENSG00000164393, RN7SKP116, CENPQ, MMUT, RHAG, LOC100505985, EFHC1, PAQR8, LOC128092246, ELOVL5, GCLC, LINC01564, DST, ENSG00000231441, BEND6, BAG2, ENSG00000226803, PRIM2, PTP4A1, AL135905.1,
LOC128125822, ENSG00000262651, PHF3, ENSG00000227706, AL713998.4, MTO1, EEF1A1, ENSG00000229862, CDC50A, TMEM30A-DT, FILIP1, SENP6, TTK, LINC02542, IBTK, UBE3D, DOP1A, CYB5R4, TBX18, ENSG00000213204, CFAP206, SLC35A1, RARS2, LOC124901358, CASP8AP2,
MANEA, MANEA-DT, UFL1, ENSG00000233797, AL033379.1, COQ3, PNISR, ENSG00000228506, RPS3P5, ENSG00000216378, ENSG00000218173, LIN28B, ENSG00000284999, ATG5, PDSS2, SNX3, ENSG00000286562, AFG1L, ENSG00000287044, CD164, AL359711.2, WASF1, CDC40, AMD1, RPF2,
REV3L, TRAF3IP2-AS1, FYN, FYN-DT, TUBE1, FAM229B, RPSAP45, FRK, DSE, TSPYL4, TSPYL1, ENSG00000234117, KPNA5, CEP85L, ASF1A, FAM184A, MAN1A1, AL078600.1, HSF2, SMPDL3A, HEY2, HEY2-AS1, NCOA7, HINT3, TRMT11,
L3MBTL3, EPB41L2, ARG1, RNU4-18P, STX7, SLC18B1, TBPL1, LOC128092253, SGK1, AL355881.1, LINC01010, MIR3662, MTFR2, BCLAF1, LOC124901408, AL023284.4, MAP7, ENSG00000220412, TNFAIP3, ENSG00000237499, AL591468.2, ENSG00000218499, HEBP2, ENSG00000215878, HECA,
CITED2, LINC01625, LOC102723690, ENSG00000288714, AIG1, ENSG00000229017, AL023581.1, PEX3, ADAT2, PHACTR2, ENSG00000257065, PLAGL1, HYMAI, UTRN, ENSG00000288551, FBXO30, EPM2A-DT, SHPRH, ENSG00000289851, STXBP5-AS1, PPIL4, LATS1, PCMT1, RAET1E-AS1, ULBP2,
ULBP1, PPP1R14C, LINC02840, RPL31P29, SCAF8, ARID1B, AL355297.2, MIR4466, MIR3692, AL391863.2, SRP72P2, LINC02901, RNU6-293P, RSPH3, TAGAP-AS1, LOC112267969, AL139393.2, MAP3K4, MAP3K4-AS1, AGPAT4, QKI, MPC1, ENSG00000261420, RPS6KA2, RNASET2,
ENSG00000249141, LINC02487, AFDN, KIF25, FRMD1, ENSG00000226445, PHF10, AL354892.1, AL354892.2, PSMB1, TBP, PDCD2, PRKAR1B-AS1, SUN1, GET4, AC073957.1, AC073957.2, TMEM184A, ENSG00000205971, ELFN1-AS1, LFNG, TNRC18, ENSG00000290091, AIMP2, PMS2,
SNORA80D, RNU6-218P, RAC1, ZDHHC4, ZNF316, ZNF12, C1GALT1, RPA3, UMAD1, ENSG00000283549, GLCCI1, AC007128.2, NXPH1, TMEM106B, VWDE, ETV1, CRPPA, SOSTDC1, BZW2, AC073333.1, TSPAN13, MACC1, GIRGL, SP4, ENSG00000290069,
MIR1183, IL6, IL6-AS1, RPL12P10, HYCC1, KLHL7, ENSG00000230658, NUP42, IGF2BP3, PALS2, OSBPL3, CYCS, ENSG00000290106, RPL23P7, ENSG00000286507, HOXA2, ENSG00000253552, HOXA-AS3, HOXA10, HOXA10-HOXA9, HIBADH, AC004549.1, ENSG00000227014, MTURN, ENSG00000196295,
AC005154.3, ENSG00000281039, AVL9, LSM5, KBTBD2, BBS9, ELMO1, SFRP4, STARD3NL, ENSG00000231916, ENSG00000233225, GLI3, HECW1-IT1, ENSG00000229497, MRPS24, DBNL, ENSG00000288746, PPIA, H2AZ2, MIR4657, PURB, AC004854.2, ENSG00000230160, CCM2, FASTKD4,
HUS1, FIGNL1, ENSG00000290114, LINC01446, LANCL2, SUMF2, CHCHD2, ZNF736, ZNF107, ZNF138, ZNF273, ENSG00000152926, ERV3-1, ENSG00000282381, ZNF92, ASL, TPST1, LOC100996437, ENSG00000289015, ENSG00000289177, GTF2IRD1P1, TMEM248, CT66, AUTS2, BAZ1B,
BCL7B, ENSG00000225969, CLDN4, LIMK1, EIF4H, RFC2, GTF2IRD1, GTF2I, HIP1, CCL24, SNORA14A, ZP3, CCDC146-AS1, RSBN1L, PHTF2, TMEM60, LOC100420647, DMTF1, DMTF1-AS1, AKAP9, KRIT1, ENSG00000285953, ENSG00000289027, GATAD1, TMBIM7P,
PEX1, RBM48, CDK6, PON3, ENSG00000290101, DYNC1I1, MIR591, SLC25A13, RNU6-532P, ARPC1A, ENSG00000284292, LOC105375421, ZNF789, ZNF394, ZNF655, CYP3A137P, OR2AE1, GJC3, AC004522.3, COPS6, MCM7, AP4M1, TAF6, TRAPPC14, GAL3ST4,
TSC22D4, AGFG2, LRCH4, FBXO24, MOSPD3, TFR2, POP7, ACHE, TRIM56, AP1S1, MOGAT3, CLDN15, AC005096.1, NAPEPLD, PMPCB, PSMC2, ENSG00000235354, RELN, ENSG00000228393, KMT2E, ENSG00000239569, SRPK2, RINT1, EFCAB10, NAMPT,
NAMPT-AS1, AC005050.3, CTB-30L5.1, CCDC71L, AC004917.1, PIK3CG, PRKAR2B, HBP1, DLD, PNPLA8, DNAJB9, THAP5, DOCK4, ZNF277, LSMEM1, ENSG00000279288, GPR85, TES, ENSG00000279086, CAV2-DT, ENSG00000235945, ENSG00000004866, ST7-OT4, ENSG00000275359, ENSG00000277583,
MIR6132, ST7-AS2, ASZ1, AC004946.1, ING3, RNA5SP240, CPED1, FAM3C, ENSG00000223595, NDUFA5, ASB15, RNU6-11P, POT1, ENSG00000224897, GRM8-AS1, ZNF800, SND1-IT1, ENSG00000289434, PRRT4, GARIN1B, OPN1SW, FLNC, KCP, AC011005.4, AHCYL2,
SSMEM1, COPG2, LINC-PINT, MKLN1, MKLN1-AS, LOC101928782, AC008154.2, BPGM, TMEM140, CNOT4, NUP205, ENSG00000271414, LOC105375523, CREB3L2-AS1, CREB3L2, TRIM24, LOC124900246, UBN2, KDM7A, KDM7A-DT, SLC37A3, NDUFB2, NDUFB2-AS1, TRBV5-1, WBP1LP1,
ENSG00000239293, EPHA1-AS1, OR2Q1P, TPK1, RN7SKP174, CUL1, ENSG00000286171, AC073140.2, RNY3, PDIA4, ZNF746, ZNF767P, KRABD3, SSPOP, ATP6V0E2, ATP6V0E2-AS1, LRRC61, ENSG00000188707, REPIN1, LOC728743, KCNH2, NOS3, ABCB8, AC010973.1, ASIC3,
AGAP3, ASB10, CHPF2, ENSG00000272661, PRKAG2, ENSG00000290095, GALNT11, LINC01003, XRCC2, ACTR3B, ENSG00000289146, ENSG00000214106, ENSG00000217825, AC099552.5, RBM33, RBM33-DT, AC009403.2, MNX1, ENSG00000243479, UBE3C, AC004863.1, VIPR2, ENSG00000288985, AF067845.5, AC100810.3,
MCPH1, MCPH1-DT, AC018398.1, AGPAT5, ENSG00000249898, ENSG00000289622, ENSG00000270966, ERI1, RNU7-55P, AC022784.2, TNKS, ENSG00000255144, AC107918.6, DLC1, MICU3, ENSG00000289225, PCM1, LOC105379311, LZTS1, AC037459.3, CHMP7, R3HCC1, ENSG00000253483, ENSG00000289461, RNU4-71P,
PPP2R2A, BNIP3L, SDAD1P1, PTK2B, PBK, NUGGC, ELP3, AC025871.2, INTS9, HMBOX1, ENSG00000259196, KIF13B, ENSG00000288735, LOC105379350, LOC107986935, SARAF, AC044849.1, MBOAT4, DCTN6, DCTN6-DT, GTF2E2, GSR, DUSP26, AC124067.2, AC124067.4,
AC137579.1, ENSG00000253181, EIF4EBP1, AC087362.1, LETM2, AC087518.1, ANK1, ENSG00000289514, KAT6A, AP3M2, IKBKB, IKBKB-DT, POLB, CHRNA6, FNTA, ENSG00000290028, UBE2V2, ENSG00000289275, PCMTD1, ENSG00000228801, MRPL15, SNORA1B, ENSG00000248578, NSMAF, AC068389.1,
AC068389.2, AC113143.3, AC022182.1, ENSG00000254119, MTFR1, DNAJC5B, TRIM55, SNORD87, CSPP1, COPS5, RDH10, RPL7, RDH10-AS1, STAU2-AS1, TMEM70, DSTNP3, LOC124902076, ZBTB10, AC009812.1, ZFAND1, LINC02235, AC011773.1, ENSG00000254088, RMDN1, OSGIN2,
RNU6-925P, NBN, TMEM64, LOC124906712, ENSG00000254182, NECAB1, C8orf88, PIP4P2, RUNX1T1, FLJ46284, TRIQK, TMEM67, MIR378D2HG, MIR378D2, FSBP, NDUFAF6, CCNE2, LINC01298, ENSG00000253945, MTDH, AP002982.2, LAPTM4B, POP1, RIDA, LOC124901990,
ANKRD46, YWHAZ, SLEAR, ENSG00000253395, ENSG00000202360, ZNF706, AP001330.4, AP001330.1, AP001208.1, NCALD, AP002907.1, ENSG00000271612, ENSG00000253633, KLF10, LOC101927245, AZIN1, ENSG00000289653, ATP6V1C1, AP003550.1, DCAF13, RPL12P24, OXR1, PKHD1L1, TRPS1, EXT1,
DSCC1, DERL1, AC068228.3, ENSG00000253410, ZHX1, ATAD2, FER1L6-AS1, AC100871.2, LOC101927588, ENSG00000253227, TMEM65, RNF139, RNF139-DT, LINC00964, LOC105375743, ENSG00000255313, AC100858.4, NSMCE2, WASHC5, RN7SL329P, TRIB1, ENSG00000253438, MYC, MIR1205, MIR1206,
MIR1207, PVT1, MIR1208, ENSG00000254275, ENSG00000229140, ENSG00000200304, PHF20L1, LOC124900268, ZFAT, C8orf17, AC107375.1, SLC45A4, TSNARE1, AC134682.1, LY6S-AS1, MINCR, TOP1MT, MAFA, ZC3H3, RN7SKP175, AC067930.8, PYCR3, PLEC, MROH1, DGAT1,
ADCK5, CPSF1, AC233992.3, AC084125.1, TMEM276-ZFTRAF1, RECQL4, LRRC14, ZNF34, ENSG00000255530, C8orf33, DOCK8, DOCK8-AS1, AL158832.1, LOC124902108, SMARCA2, AK3, AL353151.2, MIR101-2, AL158147.1, JAK2, INCR1, BRD10, MIR4665, ENSG00000237158, KDM4C,
ACTG1P14, LURAP1L-AS1, ENSG00000289185, ENSG00000237137, CDCA4P1, FREM1, AL512643.2, RNU6-559P, HAUS6, IFT74, PLAA, IFT74-AS1, C9orf72, DNAJA1, SMU1, SPINK4, NFX1, AQP3, DCAF12, UBAP1, ENSG00000229207, KIF24, DNAI1, FAM219A, DCTN3,
GALT, ENSG00000258728, IL11RA, SPATA31F3, DNAJB5, DNAJB5-DT, ENSG00000279489, ATOSB, CREB3, MIR6853, AL133410.1, AL512604.3, EBLN3P, RNU6-677P, GRHPR, POLR1E, EXOSC3, RNU7-124P, SHB, PABIR1, ENSG00000288771, TJP2, KLF9, LINC01504, ZFAND5,
ENSG00000288865, TRPM6, NMRK1, OSTF1, RFK, PSAT1, TLE4, UBQLN1, UBQLN1-AS1, NAA35, ISCA1, TUT7, GAS1RR, AL353752.2, DAPK1, CTSL3P, CDK20, ENSG00000204429, SECISBP2, ENSG00000289123, ROR2, SPTLC1, IARS1, SNORA84, MIR3651,
CENPP, NOL8, IPPK, RPL21P86, ENSG00000289031, MIR548AU, LOC101928014, MIRLET7A1HG, ZNF169, ENSG00000158169, PTCH1, RNU6-1160P, HABP4, CDC14B, ZNF510, TSTD2, NCBP1, HEMGN, AL354726.1, NANS, ENSG00000224001, TBC1D2, AL359710.1, MSANTD3, ZNF189,
RNF20, PGAP4, SMC2, NIPSNAP3A, SLC44A1, FSD1L, FKTN, FKTN-AS1, TMEM38B, CTNNAL1, TMEM245, RNU6-1039P, HSDL2, ENSG00000230185, FKBP15, SLC31A1, PRPF4, CDC26, ALAD, POLE3, C9orf43, RGS3, AKNA, ATP6V1G1, TMEM268,
LOC101928748, MEGF9, C5, CNTRL, LOC102723324, TTLL11, RBM18, MRRF, OR1J1, RC3H2, LOC613206, PSMB7, RPL35, ARPC5L, SCAI, RABEPK, GAPVD1, PBX3, ENSG00000229582, ZBTB43, TOR2A, SH2D3C, AK1, SLC25A25, DNM1,
CIZ1, TRUB2, COQ4, GLE1, DYNC2I2, TBC1D13, ENDOG, KYAT1, DOLPP1, AL592211.2, CRAT, PTPA, AL161785.2, ENSG00000204055, ENSG00000179082, ASB6, C9orf78, USP20, ENSG00000224988, AL136141.1, ENSG00000289933, QRFP, FAM78A, ENSG00000289000, GFI1B,
REXO4, RXRA, MIR4669, LINC02846, CCDC187, SNHG7, SNORA17A, SNORA17B, ENSG00000281808, LCN8, ENSG00000148362, MAN1B1, MAN1B1-DT, PNPLA7, DPH7, GTPBP6, AL672277.1, ENSG00000169093, ARSH, STS, PUDP, MIR4767, PNPLA4, TBL1X, HCCS,
HCCS-DT, ARHGAP6, TMSB4X, MOSPD2, FANCB, PIGA, PIR, AP1S2, ENSG00000289237, SYAP1, ZFX, ZFX-AS1, MAGEB2, MAGEB1, ENSG00000276940, ENSG00000277876, TAB3, DYNLT3, AF241728.1, ENSG00000289127, MIR3937, ENSG00000289570, ENSG00000288856, ATP6AP2, MED14,
ENSG00000234636, EFHC2, DUSP21, KDM6A, ZNF674-AS1, ZNF674, NDUFB11, RBM10, UBA1, ZNF41, ENSG00000196741, MIR4769, CFP, ENSG00000283743, ELK1, UXT, UXT-AS1, ZNF630, AC244636.3, SLC38A5, TBC1D25, RBM3, AC115618.1, WDR13, SUV39H1,
AC231533.1, GATA1, HDAC6, PQBP1, TIMM17B, KCND1, CLCN5, KANTR, AL591212.1, TSR2, VCF2, MAGEH1, MIR4536-2, MIR4536-1, SPIN2B, AL022157.1, FAAH2, SPIN4, ZC3H12B, ZC4H2, LAS1L, MIR223HG, HEPH, OPHN1, YIPF6,
ENSG00000289038, KIF4A, PDZD11, SNX12, ZMYM3, NONO, OGT, HDAC8, ENSG00000285547, CHIC1, MAP2K4P1, MIR374A, RLIM, PGK1, BRWD3, LOC124905202, SH3BGRL, ZNF711, SATL1, CHM, KLHL4, BTK, GLA, HNRNPH2, ARMCX2,
TCEAL8, MORF4L2, ENSG00000231154, SLC25A53, RADX, FRMPD3, TSC22D3, PSMD10, ATG4A, NXT2, SNORD96B, MIR448, WDR44, PGRMC1, NKRF, ENSG00000289864, MIR766, RPL39, RHOXF1-AS1, UTP14A, AIFM1, AL139234.1, ZNF280C, ENSG00000225046, SLC25A14,
ENOX2, MIR503, ENSG00000223749, MIR424, ENSG00000235813, RPL21P133, PABIR3, MOSPD1, LINC02243, INTS6L, INTS6L-AS1, ENSG00000237833, SLC9A6, MAP7D3, ARHGEF6, ENSG00000291054, MAGEC1, FMR1, FMR1-AS1, ENSG00000274086, EOLA1, ENSG00000241489, EOLA1-DT, TMEM185A, MTMR1,
ENSG00000265170, ENSG00000284987, ARHGAP4, MECP2, RPL10, AC245140.2, DNASE1L1, TAFAZZIN, LAGE3, RN7SL697P, FAM3A, IKBKG, DKC1, SNORA56, FUNDC2, VBP1, VAMP7, IL9R
